FPR1 (Saccharomyces cerevisiae): relations recorded in curated interaction databases

FPR1 interacts with ACE2 (IntAct/BioGRID) [PMID 16554755]; ACO1 (IntAct) [PMID 11805837]; ADH1 (IntAct) [PMID 16284124]; CYC1 (IntAct) [PMID 16284124]; ECM1 (BioGRID) [PMID 20348449]; ENO1 (IntAct) [PMID 11805837, 16284124]; ENO2 (IntAct) [PMID 16284124]; GDI1 (IntAct/BioGRID) [PMID 11805837]; LEU1 (IntAct) [PMID 16284124]; NAB2 (BioGRID) [PMID 19840948]; OLA1 (IntAct) [PMID 16284124]; PAB1 (IntAct) [PMID 16284124]; PGK1 (IntAct) [PMID 16284124]; RPL13A (IntAct) [PMID 16284124]; RPL5 (IntAct) [PMID 16284124]; RPN1 (IntAct) [PMID 16284124]; RPN2 (IntAct) [PMID 16284124]; RPS2 (IntAct) [PMID 16284124]; RPS27A (IntAct) [PMID 16284124]; SEM1 (IntAct) [PMID 16284124]; SLF1 (BioGRID) [PMID 22271760]; SOD1 (IntAct/BioGRID) [PMID 11805837]; SSA1 (IntAct) [PMID 16284124, 19536198]; SSA2 (IntAct) [PMID 16284124, 16429126, 19536198]; TAL1 (IntAct) [PMID 16284124].
FPR1 interacts with TIF1 (IntAct) [PMID 16284124]; TOM1 (BioGRID) [PMID 27552055].